Organism: Drosophila melanogaster
Source: Gene Ontology annotations
Aspect: biological process
Evidence codes: NAS non-traceable author statement

Genes annotated directly (1):
- BthD (BthD selenoprotein): involved in, NAS PMID:11389138

GO term: response to redox state
Any process that results in a change in state or activity of a cell or an organism (in terms of movement, secretion, enzyme production, gene expression, etc.) as a result of a stimulus indicating redox state. Redox state refers to the balance of oxidized versus reduced forms of electron donors and acceptors in an organelle, cell or organ; plastoquinone, glutathione (GSH/GSSG), and nicotinamide nucleotides (NAD+/NADH and NADP+/NADPH) are among the most important.
Identifier: GO:0051775
Synonyms: redox signal response
Parent terms: is a response to stimulus
